regulation of cell morphogenesis
Bos taurus, Gene Ontology annotations

Any process that modulates the frequency, rate or extent of cell morphogenesis. Cell morphogenesis is the developmental process in which the shape of a cell is generated and organized.

Identifier: GO:0022604
Parent terms: is a regulation of anatomical structure morphogenesis
Regulates: regulates cell morphogenesis
Child terms with annotated genes: regulation of cell shape (57); positive regulation of cell morphogenesis (14); regulation of neuron projection arborization (6); regulation of dendrite extension (7); regulation of lamellipodium morphogenesis (7)
Aspect: biological process
Evidence codes: IEA electronic annotation

Genes annotated directly: involved in, IEA (7):
CLDN3, CLDN4, CNTN2, CSF1R, FMNL1, FMNL2, FMNL3

Further genes annotated to more specific terms (89):
- ANKRD27 (ankyrin repeat domain 27)
- ANXA1 (annexin A1)
- ARHGAP18 (Rho GTPase activating protein 18)
- ARPIN (actin related protein 2/3 complex inhibitor)
- BAIAP2 (BAR/IMD domain containing adaptor protein 2)
- CAMK2B (calcium/calmodulin dependent protein kinase II beta)
- CAPRIN1 (cell cycle associated protein 1)
- CAPRIN2 (caprin family member 2)
- CCL11 (chemokine (C-C motif) ligand 11)
- CCL2 (chemokine (C-C motif) ligand 2)
- CCL3 (chemokine (C-C motif) ligand 3)
- CD44 (CD44 molecule)
- CDC42EP1 (CDC42 effector protein 1)
- CDC42EP2 (CDC42 effector protein 2)
- CDC42EP4 (CDC42 effector protein 4)
- CDC42EP5 (CDC42 effector protein 5)
- CDKL3 (cyclin dependent kinase like 3)
- COCH (cochlin)
- CORO1B (coronin 1B)
- CPNE9 (copine family member 9)
- CUL7 (cullin 7)
- CUX2 (cut like homeobox 2)
- DHX36 (DEAH-box helicase 36)
- DMTN (dematin actin binding protein)
- DNMBP (dynamin binding protein)
- EPS8 (EGFR pathway substrate 8, signaling adaptor)
- ERMN (ermin)
- EZR (ezrin)
- F11R (F11 receptor)
- FAM171A1 (family with sequence similarity 171 member A1)
- FBXW8 (F-box and WD repeat domain containing 8)
- FGD1 (FYVE, RhoGEF and PH domain containing 1)
- HCK (HCK proto-oncogene, Src family tyrosine kinase)
- ITSN2 (intersectin 2)
- KANK1 (KN motif and ankyrin repeat domains 1)
- KDR (kinase insert domain receptor)
- KIT (KIT proto-oncogene, receptor tyrosine kinase)
- LPAR1 (lysophosphatidic acid receptor 1)
- MAP3K13 (mitogen-activated protein kinase kinase kinase 13)
- MKLN1 (muskelin 1)
- MOV10 (Mov10 RNA helicase)
- MSN (moesin)
- MUL1 (mitochondrial E3 ubiquitin protein ligase 1)
- MYH10 (myosin heavy chain 10)
- MYO10 (myosin X)
- MYO9A (myosin IXA)
- NEDD4L (NEDD4 like E3 ubiquitin protein ligase)
- NHERF1 (NHERF family PDZ scaffold protein 1)
- NTNG1 (netrin G1)
- NTNG2 (netrin G2)
- OBSL1 (obscurin like cytoskeletal adaptor 1)
- P2RY1 (purinergic receptor P2Y1)
- PAFAH1B1 (platelet activating factor acetylhydrolase 1b regulatory subunit 1)
- PALM (paralemmin)
- PALM2AKAP2 (PALM2 and AKAP2 fusion)
- PALM3 (paralemmin 3)
- PALMD (palmdelphin)
- PARVA (parvin alpha)
- PARVB (parvin beta)
- PARVG (parvin gamma)
- PEAK3 (PEAK family member 3)
- PLXNB1 (plexin B1)
- PLXNB2 (plexin B2)
- PLXNB3 (plexin B3)
- PLXND1 (plexin D1)
- POPDC1 (popeye domain cAMP effector 1)
- PTK2B (protein tyrosine kinase 2 beta)
- RAB21 (RAB21, member RAS oncogene family)
- RAC1 (Rac family small GTPase 1)
- RAC2 (Rac family small GTPase 2)
- RDX (radixin)
- RELN (reelin)
- RHOBTB1 (Rho related BTB domain containing 1)
- RHOBTB2 (Rho-related BTB domain containing 2)
- RIMS1 (regulating synaptic membrane exocytosis 1)
- RREB1 (ras responsive element binding protein 1)
- SEMA3E (semaphorin 3E)
- SEMA4A (semaphorin 4A)
- SEMA4D (semaphorin 4D)
- SEPTIN7 (septin 7)
- SRC (SRC proto-oncogene, non-receptor tyrosine kinase)
- SS18L1 (SS18L1 subunit of BAF chromatin remodeling complex)
- SYNE3 (spectrin repeat containing nuclear envelope family member 3)
- SYT3 (synaptotagmin 3)
- TAOK2 (TAO kinase 2)
- TBCCD1 (TBCC domain containing 1)
- UNC13A (unc-13 homolog A)
- VIL1 (villin 1)
- WNT5A (Wnt family member 5A)
